# Chromosome passenger complex

Organism: Homo sapiens
Source: Enrichr library Jensen COMPARTMENTS
Set type: proteins located in a subcellular compartment
Resource: http://compartments.jensenlab.org/

Genes (125):
- GYPA (glycophorin A (MNS blood group))
- NUF2 (NUF2 component of NDC80 kinetochore complex)
- CENPB (centromere protein B)
- CDK1 (cyclin dependent kinase 1)
- NINJ1 (ninjurin 1)
- CPN1 (carboxypeptidase N subunit 1)
- KLHL9 (kelch like family member 9)
- NSL1 (NSL1 component of MIS12 kinetochore complex)
- CAMKMT (calmodulin-lysine N-methyltransferase)
- SIDT1 (SID1 transmembrane family member 1)
- CDK4 (cyclin dependent kinase 4)
- KLHL13 (kelch like family member 13)
- WDR46 (WD repeat domain 46)
- NKD1 (NKD inhibitor of Wnt signaling pathway 1)
- NUSAP1 (nucleolar and spindle associated protein 1)
- KIF23 (kinesin family member 23)
- VAULT
- KIF20A (kinesin family member 20A)
- GAS2L3 (growth arrest specific 2 like 3)
- FZR1 (fizzy and cell division cycle 20 related 1)
- LRTOMT (leucine rich transmembrane and O-methyltransferase domain containing)
- NBL1 (NBL1, DAN family BMP antagonist)
- BUB1B (BUB1 mitotic checkpoint serine/threonine kinase B)
- PWAR5 (Prader Willi/Angelman region RNA 5)
- TLK1 (tousled like kinase 1)
- CASP3 (caspase 3)
- H2AC20 (H2A clustered histone 20)
- CPE (carboxypeptidase E)
- CENPT (centromere protein T)
- XPO1 (exportin 1)
- AURKA (aurora kinase A)
- QRSL1 (glutaminyl-tRNA amidotransferase subunit QRSL1)
- KIF12 (kinesin family member 12)
- CUL3 (cullin 3)
- PDS5A (PDS5 cohesin associated factor A)
- CDC14A (cell division cycle 14A)
- BIRC5 (baculoviral IAP repeat containing 5)
- CHPT1 (choline phosphotransferase 1)
- FGF22 (fibroblast growth factor 22)
- CENPA (centromere protein A)
- GYPC (glycophorin C (Gerbich blood group))
- KLHL21 (kelch like family member 21)
- KIF4A (kinesin family member 4A)
- SEH1L (SEH1 like nucleoporin)
- CHMP4C (charged multivesicular body protein 4C)
- CKAP5 (cytoskeleton associated protein 5)
- PSRC1 (proline and serine rich coiled-coil 1)
- EIF4A1 (eukaryotic translation initiation factor 4A1)
- ATP8B1 (ATPase phospholipid transporting 8B1)
- IER3IP1 (immediate early response 3 interacting protein 1)
- CLMP (CXADR like cell adhesion molecule)
- TMEM63C (transmembrane protein 63C)
- KLK12 (kallikrein related peptidase 12)
- TRDMT1 (tRNA aspartic acid methyltransferase 1)
- CEPT1 (choline/ethanolamine phosphotransferase 1)
- SGO1 (shugoshin 1)
- F2 (coagulation factor II, thrombin)
- H2AC18 (H2A clustered histone 18)
- LATS1 (large tumor suppressor kinase 1)
- PTPA (protein phosphatase 2 phosphatase activator)
- CPZ (carboxypeptidase Z)
- SLC5A8 (solute carrier family 5 member 8)
- HPSE (heparanase)
- STIL (STIL centriolar assembly protein)
- TPX2 (TPX2 microtubule nucleation factor)
- AFG2A (AAA ATPase AFG2A)
- KLHL22 (kelch like family member 22)
- STAG2 (STAG2 cohesin complex component)
- CENPC (centromere protein C)
- EIF4A2 (eukaryotic translation initiation factor 4A2)
- BUB3 (BUB3 mitotic checkpoint protein)
- MIS12 (MIS12 kinetochore complex component)
- RCC2 (regulator of chromosome condensation 2)
- CPB1 (carboxypeptidase B1)
- PLAAT4 (phospholipase A and acyltransferase 4)
- CPA3 (carboxypeptidase A3)
- KIF2B (kinesin family member 2B)
- HASPIN (histone H3 associated protein kinase)
- PLK1 (polo like kinase 1)
- FGF18 (fibroblast growth factor 18)
- CPNE3 (copine 3)
- PLCE1 (phospholipase C epsilon 1)
- KCNJ11 (potassium inwardly rectifying channel subfamily J member 11)
- KMT2E (lysine methyltransferase 2E (inactive))
- ECT2 (epithelial cell transforming 2)
- DNMT3B (DNA methyltransferase 3 beta)
- CENPS (centromere protein S)
- LEFTY1 (left-right determination factor 1)
- MELK (maternal embryonic leucine zipper kinase)
- TP53 (tumor protein p53)
- BMP8B (bone morphogenetic protein 8b)
- CENPE (centromere protein E)
- CDCA2 (cell division cycle associated 2)
- DACH1 (dachshund family transcription factor 1)
- AURKC (aurora kinase C)
- KCNJ6 (potassium inwardly rectifying channel subfamily J member 6)
- SGO2 (shugoshin 2)
- KIF2C (kinesin family member 2C)
- WFDC5 (WAP four-disulfide core domain 5)
- RAD21 (RAD21 cohesin complex component)
- RPE (ribulose-5-phosphate-3-epimerase)
- POR (cytochrome p450 oxidoreductase)
- DLGAP5 (DLG associated protein 5)
- STK31 (serine/threonine kinase 31)
- KIF2A (kinesin family member 2A)
- BUB1 (BUB1 mitotic checkpoint serine/threonine kinase)
- NDC80 (NDC80 kinetochore complex component)
- CDCA8 (cell division cycle associated 8)
- RCC1 (regulator of chromosome condensation 1)
- CPA4 (carboxypeptidase A4)
- CENPI (centromere protein I)
- SPDEF (SAM pointed domain containing ETS transcription factor)
- LEFTY2 (left-right determination factor 2)
- DNMT3A (DNA methyltransferase 3 alpha)
- OTP (orthopedia homeobox)
- EPC2 (enhancer of polycomb 2)
- INCENP (inner centromere protein)
- APOBEC3H (apolipoprotein B mRNA editing enzyme catalytic subunit 3H)
- CHFR (checkpoint with forkhead and ring finger domains)
- PLAU (plasminogen activator, urokinase)
- EVI5 (ecotropic viral integration site 5)
- IL20RA (interleukin 20 receptor subunit alpha)
- CPB2 (carboxypeptidase B2)
- CTAG1B (cancer/testis antigen 1B)
- AURKB (aurora kinase B)
